# Protein-glutamine n-methyltransferases (GN-METH)

Organism: Drosophila melanogaster
Source: FlyBase gene groups

Members (4):
- HemK2 (HemK methyltransferase 2)
- HemK1 (HemK methyltransferase 1)
- Fib (Fibrillarin)
- CG10909 (uncharacterized protein)

Identifier: FBgg0001237
Parent terms: subgroup of Protein methyltransferases (P-METH)
